S100A5 (Homo sapiens): relations recorded in MSigDB transcription factor motif sets

S100A5 has its expression controlled by AR; ESRRA; ITGAL; JUN.